Organism: Caenorhabditis elegans
Source: WormBase phenotype annotations

Genes whose perturbation gives this phenotype (9):
- air-1 (Aurora kinase): (RNAi) WBPaper00026660
- gip-1 (Gamma tubulin complex component protein N-terminal domain-containing protein;Gamma-tubulin complex component): (RNAi) WBPaper00026660
- klp-7 (Kinesin-like protein): (RNAi) WBPaper00026660
- pfd-1 (putative prefoldin subunit 1): (RNAi) WBPaper00026660
- rsa-1 (Serine/threonine-protein phosphatase 2A regulatory subunit rsa-1): (RNAi) WBPaper00026660
- spd-2 (Spindle-defective protein 2): (RNAi) WBPaper00026660
- spd-5 (Spindle-defective protein 5): (RNAi) WBPaper00026660
- tbg-1 (Tubulin gamma chain): (RNAi) WBPaper00026660
- zyg-8 (Serine/threonine-protein kinase zyg-8): (RNAi) WBPaper00026660

Phenotype: microtubule nucleation variant
Any variation that alters the characteristic de novo formation of a microtubule compared to control.
Identifier: WBPhenotype:0001589
Parent terms: is a microtubule organization biogenesis variant
